Organism: Gallus gallus
Source: Gene Ontology annotations
Aspect: cellular component
Evidence codes: IEA electronic annotation

Genes annotated directly: part of, IEA (4):
- ATP6V0C (ATPase H+ transporting V0 subunit c)
- ATP6V0D1 (ATPase H+ transporting V0 subunit d1)
- ATP6V1A (ATPase H+ transporting V1 subunit A)
- ATP6V1D (ATPase H+ transporting V1 subunit D)

GO term: lysosomal proton-transporting V-type ATPase complex
A proton-transporting two-sector ATPase complex found in the lysosomal membrane, where it acts as a proton pump to mediate acidification of the lysosomal lumen.
Identifier: GO:0046611
Synonyms: lysosomal hydrogen-translocating V-type ATPase complex
Parent terms: is a vacuolar proton-transporting V-type ATPase complex; part of lysosomal membrane
